GO term: regulation of Rho protein signal transduction
Species: Xenopus laevis
Database: Gene Ontology annotations
Description: Any process that modulates the frequency, rate or extent of Rho protein signal transduction.
Identifier: GO:0035023
Parent terms: is a regulation of small GTPase mediated signal transduction
Regulates: regulates Rho protein signal transduction
Child terms with annotated genes: regulation of Cdc42 protein signal transduction (1); negative regulation of Rho protein signal transduction (4); positive regulation of Rho protein signal transduction (5)
Aspect: biological process
Evidence codes: IEA electronic annotation

Genes annotated directly: acts upstream of or within, IEA (9):
- arhgap20.S (Rho GTPase activating protein 20 S homeolog)
- cdc42se2.S (CDC42 small effector 2 S homeolog)
- cdc42se2l.S (CDC42 small effector 2 like S homeolog)
- cdc42se1.L (cdc42 small effector 1 L homeolog)
- cdc42se2.L (CDC42 small effector 2 L homeolog)
- arhgap20.L (Rho GTPase activating protein 20 L homeolog)
- cdc42se1.S (cdc42 small effector 1 S homeolog)
- cdc42se2l.L (CDC42 small effector 2 like L homeolog)
- arhgap20b.L (rho GTPase activating protein 20B L homeolog)

Further genes annotated to more specific terms (10):
- abra.L (actin binding Rho activating protein L homeolog)
- abra.S (actin binding Rho activating protein S homeolog)
- cul3.L (cullin 3 L homeolog)
- cul3.S (cullin 3 S homeolog)
- flcn.S (folliculin S homeolog)
- lpar1.L (lysophosphatidic acid receptor 1 L homeolog)
- lpar1.S (lysophosphatidic acid receptor 1 S homeolog)
- ralbp1.S (ralA binding protein 1 S homeolog)
- tmem74b.S (transmembrane protein 74B S homeolog)
- tnfaip1.L (TNF alpha induced protein 1 L homeolog)
